Structure: rhombomere 4 lateral wall
Species: Mus musculus
Database: Alliance of Genome Resources curated wild-type expression
Identifier: EMAPA:16494
Parent terms: is a rhombomere lateral wall; part of rhombomere 4
Child terms with annotated genes: rhombomere 4 ventricular layer (3); rhombomere 4 mantle layer (3); rhombomere 4 marginal layer (1)
Aspect: anatomical structure

Genes expressed here (10):
- Hoxb1 (homeobox B1): (TS15, knock-in reporter) PMID:11076756
- Ephb2 (Eph receptor B2): (TS15, immunohistochemistry) PMID:8134103
- Fhod3 (formin homology 2 domain containing 3): (TS15, immunohistochemistry) PMID:30573686; (TS15, knock-in reporter) PMID:30573686; 1 more
- Ncam1 (neural cell adhesion molecule 1): (TS17, RNA in situ) PMID:7910552
- Ctnna1 (catenin alpha 1): (TS15, immunohistochemistry) PMID:30573686
- Myh10 (myosin, heavy polypeptide 10, non-muscle): (TS15, immunohistochemistry) PMID:30573686
- Phox2a (paired-like homeobox 2a): (TS17, RNA in situ) PMID:7910552
- Cyp26b1 (cytochrome P450, family 26, subfamily b, polypeptide 1): (TS16, RNA in situ) PMID:11520679
- Celsr2 (cadherin, EGF LAG seven-pass G-type receptor 2): (TS15, RNA in situ) PMID:11677057
- Tjp1 (tight junction protein 1): (TS15, immunohistochemistry) PMID:30573686

Further genes annotated to more specific terms (2):
- Phox2b (paired-like homeobox 2b)
- Msx3 (msh homeobox 3)
